Compound: PD179468
Species: Homo sapiens
Database: Probes & Drugs

Targets (4):
- OPRL1 (opioid related nociceptin receptor 1): cellular pActivity 7.64
- OPRK1 (opioid receptor kappa 1): cellular pActivity 5.7
- OPRM1 (opioid receptor mu 1): cellular pActivity 6.15
- OPRD1 (opioid receptor delta 1): cellular pActivity 5.25
